# plus-end directed microtubule sliding

Organism: Candidozyma auris
Source: Gene Ontology annotations
Aspect: biological process
Evidence codes: IEA electronic annotation

The movement of one microtubule along another microtubule, where the motion is directed towards the plus ends of the microtubules.

Genes annotated directly (1):
- B9J08_003034: acts upstream of or within, IEA

Identifier: GO:0031535
Parent terms: is a microtubule sliding
